ZNF587 (zinc finger protein 587)
Homo sapiens, TransmiR v3, ChIP-seq

Level 1: binding at a predicted promoter (3):
hsa-mir-10396a, hsa-mir-12136, hsa-mir-3648-2
